Gene list: fatty acid beta-oxidation using acyl-CoA oxidase (GO:0033540)
Species: Caenorhabditis elegans
Database: WormEnrichr library GO Biological Process AutoRIF Predicted zscore
Set type: genes predicted for the term from their co-expression with genes already linked to it

Genes (200):
elo-1, pcp-1, alh-1, ech-7, ttr-46, asp-3, fat-4, K07E3.4, F46H5.7, acl-7, ent-7, ZK809.8, hum-8, T21H3.1, nspg-6, acdh-1, papl-1, lec-6, C26B9.5, tre-4, cept-1, bas-1, kola-5, clec-48, pxmp-4,
C23H3.2, act-5, K08C7.1, hpd-1, tnt-2, saeg-1, ets-4, K08D8.3, cpt-5, fshr-1, vha-6, hrg-11.3, epic-1, F56F10.1, aagr-2, best-7, gst-27, T02C5.1, mct-3, hsp-43, ampd-1, Y43C5A.2, zmp-4, acs-19, atic-1,
col-42, acox-1.4, F32D8.12, Y37D8A.2, sptl-1, ipgm-1, R09H10.5, ntfc-1, fard-1, lev-11, flr-1, pmt-2, fat-6, plc-2, Y7A5A.1, bcat-1, slc-17.6, T19D12.2, B0303.11, ldp-1, C46G7.2, T10B5.7, gpd-3, clh-1, hacd-1,
ndg-4, sma-10, glna-2, pfas-1, aqp-7, R31.2, H06H21.8, cpna-1, PDB1.1, itr-1, asp-2, hrg-11.4, rpl-9, idhg-2, kat-1, R10H10.3, ZK1321.4, asp-5, cpr-6, erm-1, gcst-1, T05E12.6, F22E12.1, zip-3, asp-6,
cgt-2, ifc-2, rskn-2, T21C9.6, cpl-1, bgal-2, nkb-3, rps-3A, zyx-1, M04C3.1, asp-13, W04B5.3, ddo-2, ges-1, elo-2, pyc-1, ads-1, vha-11, clec-160, pqn-22, hpo-34, hach-1, T28F3.8, F09G2.1, trak-1,
gpd-2, C05D2.8, fat-2, pck-2, Y73B6BL.31, clec-187, abhd-3.2, hphd-1, clec-5, clec-83, ptr-24, B0222.5, F52G2.3, pod-2, ltah-1.2, scav-1, folt-2, C49A9.2, gldc-1, nspg-10, zipt-2.1, clec-1, gta-1, pmt-1, cyp-25A2,
elo-5, ZK1320.9, unc-27, C18B2.5, F49E2.2, B0302.5, pmp-5, C12D12.1, smd-1, pept-2, lbp-6, nrfl-1, acs-5, scpl-1, smp-2, aqp-1, C05D12.3, F38B6.4, K02D10.1, clec-56, F35C8.5, VF13D12L.3, cah-4, col-160, kola-2,
C32F10.8, nspg-7.1, str-176, nspg-9, exc-15, mdh-1, gcp-2.1, klf-1, srdh-1, acer-1, nspg-13, pacs-1, bckd-1B, alh-8, C44H9.6, lys-8, ZK1320.3, cah-3, msra-1, rme-1, nhr-27, DH11.2, cnnm-2, catp-7, K12H4.7
